# EIF4ENIF1

Organism: Homo sapiens
Source: Harmonizome dataset Pathway Commons Protein-Protein Interactions
Set type: interacting protein
Association: protein-protein associations from low-throughput or high-throughput protein-protein interaction data
Measurement: association by data aggregation

eukaryotic translation initiation factor 4E nuclear import factor 1. The protein encoded by this gene is a nucleocytoplasmic shuttle protein for the translation initiation factor eIF4E. This shuttle protein interacts with the importin alpha-beta complex to mediate nuclear import of eIF4E. It is predominantly cytoplasmic; its own nuclear import is regulated by a nuclear localization signal and nuclear export signals. Multiple transcript variants encoding different isoforms have been found for this gene. [provided by RefSeq, Aug 2009] (NCBI Entrez Gene Database, 56478)

Genes (409):
AASS, ABCB7, ACOT8, ACTL6A, AKAP8, AKAP8L, ALDH18A1, ALDH1B1, ALG13, AMOT, AMOTL1, ANAPC1, ARF4, ARHGAP35, ARHGEF2, ARID1A, ARL1, ARNT2, ASS1, ATF7, ATP1A1, ATP2A2, ATP5F1C, ATP5MF, ATXN1,
AURKB, BCL11A, BCL6, BCR, C1QBP, CACNA1A, CCDC138, CCDC85C, CCN1, CCP110, CCT2, CCT3, CCT4, CCT5, CCT6A, CCT8, CDK1, CDK6, CEP192, CEP250, CEP72, CEP85, CEPT1, CGN, CHD4,
CHTF18, CNTROB, COPG1, COPG2, CPAP, CPEB4, CPVL, CSE1L, CSMD1, CSPP1, CTNNB1, CYLD, DDX1, DDX20, DDX3X, DDX52, DDX6, DHX15, DIMT1, DNAH9, DNAJA2, DNAJA3, DNAJB6, DPM1, DROSHA,
DTX2, DYNC1H1, E2F3, EBF1, ECPAS, EEF1A1P5, EEF1G, EFTUD2, EHMT1, EIF2AK3, EIF3A, EIF3C, EIF3E, EIF3F, EIF3H, EIF3I, EIF4A1, EIF4E, EIF4E2, EIF4EBP1, EIF4G1, EIF4G3, ELF1, ELP1, ENTR1,
EP400, EPHB6, ERCC3, ERCC5, ETFA, FANCD2, FBL, FBXW7, FBXW8, FDPS, FUBP3, FUS, GANAB, GCDH, GCN1, GEMIN5, GIGYF1, GLMN, GRIP1, GTF2I, GTF3C1, GTF3C2, GTF3C3, GTF3C4, H2BC13,
HACL2, HADHB, HASPIN, HDAC1, HDAC2, HDAC4, HDAC5, HDAC6, HDAC9, HELLS, HELZ, HELZ2, HIGD1A, HNF1A, HNF4A, HNRNPA0, HNRNPF, HNRNPK, HSF4, HSPA1B, HSPA1L, HSPA2, HSPA6, HSPA7, HSPA8,
HSPB1, HSPD1, HSPH1, HUWE1, IDH3A, IDH3B, IDH3G, IDI2, IGF2BP1, IGF2BP2, IPO13, IPO4, IPO7, IPO9, IQGAP2, IQGAP3, IRAK1, IRS4, JCAD, KDM2A, KIAA0753, KIAA1549, KIAA1671, KIF13B, KIF7,
KIFBP, KIRREL1, KMT2B, KPNA2, KPNA4, KPNB1, LATS2, LIMD1, LIN7C, LMNA, LONP1, LPAR2, LPAR4, LRPPRC, LSM1, LZTS2, MAGI1, MAPK8, MAPK8IP3, MAPKAP1, MARS1, MAX, MCM7, MED23, MIA3,
MIPOL1, MMS19, MOB1A, MOGS, MPDZ, MPHOSPH9, MRPS22, MRPS34, MSH2, MSH3, MSH6, MTMR6, MYBBP1A, MYC, MYO5C, MYO9A, MYO9B, NCBP2, NCKAP5L, NCOR2, NDUFA5, NDUFA8, NDUFS1, NDUFS2, NDUFS3,
NEK9, NIN, NINL, NKRF, NME7, NONO, NOP56, NOTCH1, NOTCH2, NUCLEOLIN, NUP133, NUP153, NYNRIN, OAT, OFD1, OLA1, OSBPL1A, P4HA1, PABPC4, PAK4, PALS1, PANX3, PARD3, PARN, PARP12,
PASK, PATJ, PCBP1, PCDH9, PCM1, PDZD11, PELO, PHLDB2, PIBF1, PKP4, PLEKHA1, PLEKHA5, PLEKHA7, PLEKHG1, PLK1, PLOD3, PLPP3, POLD1, POLE, POLR2A, POLR2B, POU2F3, PPARGC1A, PPP1CA, PPP1R13B,
PPP6C, PPT1, PRKDC, PRPF6, PSMA1, PSMA2, PSMA3, PSMA4, PSMA5, PSMA7, PSMB1, PSMB3, PSMB4, PSMB5, PSMC1, PSMC2, PSMC3, PSMC4, PSMC6, PSMD2, PSMD3, PSMD4, PSME4, PTGES2, PTPN13,
PTPN14, PUM1, RADIL, RAF1, RANBP2, RBM15, RFC2, RFC3, RFC5, RNGTT, RNH1, RNMT, RPN1, RPN2, RPP30, RPS11, RPS2, RUVBL1, RUVBL2, SAE1, SARS1, SAV1, SEC16A, SEC61A1, SENP7,
SHOC2, SIN3A, SIPA1L1, SIPA1L2, SIPA1L3, SKP1, SLC25A1, SLC25A11, SLC25A12, SLC25A13, SLIT2, SMAD3, SMARCA5, SMARCC1, SMC2, SMC4, SMO, SNRNP200, SNTB1, SNTB2, SORBS1, SPAG5, SPEN, SPICE1, SPTLC1,
SPTLC2, SQOR, SQSTM1, SSR4, SSX2IP, STK3, STK4, STXBP4, SUCLG1, TAF1, TBK1, TBKBP1, TBL1XR1, TCHP, TCP1, TJP1, TJP2, TMPO, TNFRSF8, TNRC6A, TNRC6B, TOP1, TOP2A, TP53BP2, TRAF3IP3,
TRIB3, TRIM28, TRMT1L, TRRAP, TTC27, TUBA4A, TUBG1, TUBGCP2, U2SURP, UBC, UBE3C, UBR2, UNK, USP54, UTP6, UTRN, WDR35, WDR77, WNK4, WNT16, XPO1, XPO5, XPOT, XRCC5, XRCC6,
XRN1, YWHAB, YWHAE, YWHAQ, YY1, ZMYND8, ZNF121, ZNF281, ZNF443

Link: http://www.ncbi.nlm.nih.gov/gene/56478
